Organism: Homo sapiens
Source: Harmonizome dataset Reactome Pathways 2014
Set type: pathway

Genes (136):
- ADAM17 (ADAM metallopeptidase domain 17)
- ADCY1 (adenylate cyclase 1)
- ADCY10 (adenylate cyclase 10)
- ADCY2 (adenylate cyclase 2)
- ADCY3 (adenylate cyclase 3)
- ADCY4 (adenylate cyclase 4)
- ADCY5 (adenylate cyclase 5)
- ADCY6 (adenylate cyclase 6)
- ADCY7 (adenylate cyclase 7)
- ADCY8 (adenylate cyclase 8)
- ADCY9 (adenylate cyclase 9)
- ARRB1 (arrestin beta 1)
- ARRB2 (arrestin beta 2)
- BOC (BOC cell adhesion associated, oncogene regulated)
- BTRC (beta-transducin repeat containing E3 ubiquitin protein ligase)
- CDC73 (cell division cycle 73)
- CDON (cell adhesion associated, oncogene regulated)
- CSNK1A1 (casein kinase 1 alpha 1)
- CUL1 (cullin 1)
- CUL3 (cullin 3)
- DERL2 (derlin 2)
- DHH (desert hedgehog signaling molecule)
- DISP2 (dispatched RND transporter family member 2)
- DRC4 (dynein regulatory complex subunit 4)
- DYNC2H1 (dynein cytoplasmic 2 heavy chain 1)
- DZIP1 (DAZ interacting zinc finger protein 1)
- EFCAB7 (EF-hand calcium binding domain 7)
- ERLEC1 (endoplasmic reticulum lectin 1)
- EVC (EvC ciliary complex subunit 1)
- EVC2 (EvC ciliary complex subunit 2)
- FUZ (fuzzy planar cell polarity protein)
- GAS1 (growth arrest specific 1)
- GLI1 (GLI family zinc finger 1)
- GLI2 (GLI family zinc finger 2)
- GLI3 (GLI family zinc finger 3)
- GNAS (GNAS complex locus)
- GPC5 (glypican 5)
- GPR161 (G protein-coupled receptor 161)
- GRK2 (G protein-coupled receptor kinase 2)
- GSK3B (glycogen synthase kinase 3 beta)
- HHAT (hedgehog acyltransferase)
- HHIP (hedgehog interacting protein)
- IFT122 (intraflagellar transport 122)
- IFT140 (intraflagellar transport 140)
- IFT172 (intraflagellar transport 172)
- IFT52 (intraflagellar transport 52)
- IFT57 (intraflagellar transport 57)
- IFT88 (intraflagellar transport 88)
- IHH (Indian hedgehog signaling molecule)
- INTU (inturned planar cell polarity protein)
- IQCE (IQ motif containing E)
- ITCH (itchy E3 ubiquitin protein ligase)
- KIF3A (kinesin family member 3A)
- KIF7 (kinesin family member 7)
- MKS1 (MKS transition zone complex subunit 1)
- NOTUM (notum, palmitoleoyl-protein carboxylesterase)
- NUMB (NUMB endocytic adaptor protein)
- OFD1 (OFD1 centriole and centriolar satellite protein)
- OS9 (OS9 endoplasmic reticulum lectin)
- P4HB (prolyl 4-hydroxylase subunit beta)
- PRKACA (protein kinase cAMP-activated catalytic subunit alpha)
- PRKACB (protein kinase cAMP-activated catalytic subunit beta)
- PRKACG (protein kinase cAMP-activated catalytic subunit gamma)
- PRKAR1A (protein kinase cAMP-dependent type I regulatory subunit alpha)
- PRKAR1B (protein kinase cAMP-dependent type I regulatory subunit beta)
- PRKAR2A (protein kinase cAMP-dependent type II regulatory subunit alpha)
- PRKAR2B (protein kinase cAMP-dependent type II regulatory subunit beta)
- PSMA1 (proteasome 20S subunit alpha 1)
- PSMA2 (proteasome 20S subunit alpha 2)
- PSMA3 (proteasome 20S subunit alpha 3)
- PSMA4 (proteasome 20S subunit alpha 4)
- PSMA5 (proteasome 20S subunit alpha 5)
- PSMA6 (proteasome 20S subunit alpha 6)
- PSMA7 (proteasome 20S subunit alpha 7)
- PSMA8 (proteasome 20S subunit alpha 8)
- PSMB1 (proteasome 20S subunit beta 1)
- PSMB10 (proteasome 20S subunit beta 10)
- PSMB11 (proteasome subunit beta 11)
- PSMB2 (proteasome 20S subunit beta 2)
- PSMB3 (proteasome 20S subunit beta 3)
- PSMB4 (proteasome 20S subunit beta 4)
- PSMB5 (proteasome 20S subunit beta 5)
- PSMB6 (proteasome 20S subunit beta 6)
- PSMB7 (proteasome 20S subunit beta 7)
- PSMB8 (proteasome 20S subunit beta 8)
- PSMB9 (proteasome 20S subunit beta 9)
- PSMC1 (proteasome 26S subunit, ATPase 1)
- PSMC2 (proteasome 26S subunit, ATPase 2)
- PSMC3 (proteasome 26S subunit, ATPase 3)
- PSMC4 (proteasome 26S subunit, ATPase 4)
- PSMC5 (proteasome 26S subunit, ATPase 5)
- PSMC6 (proteasome 26S subunit, ATPase 6)
- PSMD1 (proteasome 26S subunit, non-ATPase 1)
- PSMD10 (proteasome 26S subunit, non-ATPase 10)
- PSMD11 (proteasome 26S subunit, non-ATPase 11)
- PSMD12 (proteasome 26S subunit, non-ATPase 12)
- PSMD13 (proteasome 26S subunit, non-ATPase 13)
- PSMD14 (proteasome 26S subunit, non-ATPase 14)
- PSMD2 (proteasome 26S subunit ubiquitin receptor, non-ATPase 2)
- PSMD3 (proteasome 26S subunit, non-ATPase 3)
- PSMD4 (proteasome 26S subunit ubiquitin receptor, non-ATPase 4)
- PSMD5 (proteasome 26S subunit, non-ATPase 5)
- PSMD6 (proteasome 26S subunit, non-ATPase 6)
- PSMD7 (proteasome 26S subunit, non-ATPase 7)
- PSMD8 (proteasome 26S subunit, non-ATPase 8)
- PSMD9 (proteasome 26S subunit, non-ATPase 9)
- PSME1 (proteasome activator subunit 1)
- PSME2 (proteasome activator subunit 2)
- PSME3 (proteasome activator subunit 3)
- PSME4 (proteasome activator subunit 4)
- PSMF1 (proteasome inhibitor subunit 1)
- PTCH1 (patched 1)
- PTCH2 (patched 2)
- RBX1 (ring-box 1)
- RPGRIP1L (RPGRIP1 like)
- RPS27A (ribosomal protein S27a)
- SCUBE2 (signal peptide, CUB domain and EGF like domain containing 2)
- SEL1L (SEL1L adaptor subunit of SYVN1 ubiquitin ligase)
- SHH (sonic hedgehog signaling molecule)
- SKP1 (S-phase kinase associated protein 1)
- SMO (smoothened, frizzled class receptor)
- SMURF1 (SMAD specific E3 ubiquitin protein ligase 1)
- SMURF2 (SMAD specific E3 ubiquitin protein ligase 2)
- SPOP (speckle type BTB/POZ protein)
- SPOPL (speckle type BTB/POZ protein like)
- SUFU (SUFU negative regulator of hedgehog signaling)
- SYVN1 (synoviolin 1)
- TTC21B (tetratricopeptide repeat domain 21B)
- TULP3 (TUB like protein 3)
- UBA52 (ubiquitin A-52 residue ribosomal protein fusion product 1)
- UBB (ubiquitin B)
- UBC (ubiquitin C)
- ULK3 (unc-51 like kinase 3)
- VCP (valosin containing protein)
- WDR19 (WD repeat domain 19)
- WDR35 (WD repeat domain 35)

Gene set: Signaling by Hedgehog
Link: http://www.reactome.org/PathwayBrowser/#/R-HSA-5358351
